# glycine biosynthetic process

Organism: Drosophila melanogaster
Source: Gene Ontology annotations
Aspect: biological process
Evidence codes: IBA biological aspect of ancestor; IEA electronic annotation; IMP mutant phenotype; ISS sequence or structural similarity; TAS traceable author statement

The chemical reactions and pathways resulting in the formation of glycine, aminoethanoic acid.

Genes annotated directly (5):
- Agxt (Alanine-glyoxylate aminotransferase): involved in, IBA
- CG10184 (uncharacterized protein): involved in, IBA
- Gcat (Glycine C-acetyltransferase): involved in, ISS
- Shmt (Serine hydroxymethyl transferase): involved in, IMP PMID:28515048; IEA; IBA
- Tdh (L-threonine dehydrogenase): involved in, TAS PMID:36810287

Identifier: GO:0006545
Synonyms: glycine anabolism; glycine biosynthesis; glycine formation; glycine synthesis
Parent terms: is a glycine metabolic process; is a serine family amino acid biosynthetic process; is a proteinogenic amino acid biosynthetic process
